PD218016
Homo sapiens, Probes & Drugs

Targets (15):
- TAAR1 (trace amine associated receptor 1): cellular pActivity 5.3
- HTR7 (5-hydroxytryptamine receptor 7): biochemical pActivity 6.1
- HTR1D (5-hydroxytryptamine receptor 1D): biochemical pActivity 6.1
- HTR5A (5-hydroxytryptamine receptor 5A): biochemical pActivity 6.1
- HTR1A (5-hydroxytryptamine receptor 1A): biochemical pActivity 6.1
- HTR3A (5-hydroxytryptamine receptor 3A): biochemical pActivity 6.1
- HTR1F (5-hydroxytryptamine receptor 1F): biochemical pActivity 6.1
- HTR5BP (5-hydroxytryptamine receptor 5B, pseudogene): biochemical pActivity 6.1
- HTR6 (5-hydroxytryptamine receptor 6): biochemical pActivity 6.1
- HTR4 (5-hydroxytryptamine receptor 4): biochemical pActivity 6.1
- HTR2C (5-hydroxytryptamine receptor 2C): biochemical pActivity 6.1
- HTR1B (5-hydroxytryptamine receptor 1B): biochemical pActivity 6.1
- HTR2B (5-hydroxytryptamine receptor 2B): biochemical pActivity 6.1
- HTR2A (5-hydroxytryptamine receptor 2A): biochemical pActivity 6.1
- HTR3B (5-hydroxytryptamine receptor 3B): biochemical pActivity 6.1
